Organism: Homo sapiens
Source: ChEA3 tissue library, urinary
Content: genes co-expressed with the factor in samples of this tissue

Co-expressed genes (300):
KIAA0586, FAM13B, ARHGAP10, CHMP1B2P, AP3B2, ZNF609, EFCAB12, GPR137C, SLC22A25, FAM185BP, NOX5, FGGY, SFMBT2, KDM4C, FAM185A, EXOC6B, ICA1L, ZNF471, CCDC7, DNM1P47, PRELID2, SPIDR, RAB37, NRSN1, ZNF236,
CCDC60, SPATA31E3P, UNC80, ANKAR, FAM228B, CAPS2, CCDC91, ZNF624, PGM5, CACNA1C, CTB-159G17.4, ZNF208, ELF2, ANKS1B, CD6, SLC38A9, H4C5, LSAMP, PLEKHM3, PEAK1, C12orf60, DUX4L33, GUSBP9, ACVR2A, FBXW7,
DPY19L1P2, ADGRD1, PLA2G10, SLC30A4, MTRFR, FAM120B, EFCAB3, MYOCD, AC005086.3, PRDM5, DISC1, GADL1, HS3ST2, ATP7B, OSBPL10, CYB5R4, ERVW-1, RAB23, PI16, AC004076.9, CTD-2369P2.10, C16orf54, RYR3, YY1AP1, PRMT7,
ARHGAP12, TPRXL, RP11-216M21.1, INTU, RDH16, CCER1, ASAH2B, KRT17P2, SCART1, NXPE2P1, ST8SIA1, GARNL3, ZSWIM1, PHLPP1, KCNN2, ABCD1P2, FBXO9, EML2, FBXO15, DDHD1, ZNF85, FGF13, IGFL4, BNC2, WDR7,
C4BPB, SAMD13, CCDC125, TMCC1, ZNF81, UBXN7, DACT3, NEGR1, FCHO2, SLC28A2, AC008072.1, METTL25, ZNF500, KATNIP, LARGE1, RP11-313P13.4, RASEF, APLF, METTL24, H2BC4, MCF2L2, LCLAT1, ADAM32, RHBDD1, STK33,
BBS9, ARHGAP15, LPAR1, RP11-1021N1.1, DUX4L26, ALG11, LINS1, CFD, SCMH1, ZBTB37, ZNF485, KYNU, CDYL, ITGA7, NAV3, INMT, FER, CYP3A5, STK3, ZNF623, CT476828.20, CSTPP1, CCDC169, TIGD1, TMTC2,
DUX4L19, CT476828.21, CT476828.5, ATXN1, ATP9B, SPTLC3, MICA, PHLDB3, RP11-726G1.1, SHC4, SZT2, ARHGEF9, SVIL, CARF, RELL1, MARK2P13, RP11-455G16.1, H4C3, CFAP69, STK39, ADGRB3, NOBOX, ZNF292, ATP5PD, TTC7B,
POU5F2, DYNC1I1, RP11-124L9.2, ARHGAP26, RP11-308D16.2, OR6N1, ZNF280D, AC079355.1, CEP70, CLASP2, RP11-321E2.2, DUX4L16, MCTP2, MYLK3, AP002962.1, POFUT3, REXO1L2P, BCAS3, ADAM33, CMSS1, TBX20, RP11-432M8.5, HDAC4, UIMC1, RARRES2P10,
TDRD3, PDLIM3, ARGFXP1, AKR1B15, CYB5R5, H4C16, NDRG3, ADAMTSL3, FAM166AP6, ASH1L, SLC1A6, ZNF780A, RP11-822E23.6, RANBP17, ESYT2, SPATA6, SLFN12L, GOLGA2P9, RYR2, DUX4L18, SERAC1, DYM, ALPK1, SYNE3, ODAD1,
AL023806.1, ZNF124, ANKRD20A19P, MAS1LP2, ZNF670-ZNF695, EFCAB13, TBC1D3B, POTEC, CTD-2547E10.3, ROCK1P1, FRK, ADAMTS17, CCDC144A, CDC27P1, HHIPL1, EPHA3, H4C11, LRRC74A, ZNF429, ZFHX3, NUGGC, ACSF3, RIMS1, HIPK3, STARD9,
OR8J1, NXPE1, LINC00680, ZNF333, LPP, MED13L, PTK2, ZNF480, AC104057.1, C8orf34, B4GALNT2, KIAA1328, ZDHHC15, RP11-705C15.2, MUSK, H4C4, PMS2P3, SWT1, H2AC21, DNM1P51, WFDC1, ABCA9, EFCAB6, RP11-274B21.1, PTPN22,
SSBP2, YAF2, SAPCD2P2, CCDC90B, OR5AP2, TPH2, TPST1, SLC29A4P2, DENND4A, ZNF200, EIF1AD, ZSCAN30, NOPCHAP1, OR10K1, RP11-98J23.2, DMD, IGHV3-30-2, ZNF37A, PATE4, FAM114A2, PUS7L, NFX1, AC105342.1, RP11-419L9.1, TEX9

Transcription factor: ZFPM2 (zinc finger protein, FOG family member 2)
